Crohn's disease of large bowel
Homo sapiens, Enrichr library DisGeNET

Set type: genes associated with a disease
Resource: https://www.disgenet.org

Genes (77):
- HPS1 (HPS1 biogenesis of lysosomal organelles complex 3 subunit 1)
- PPARG (peroxisome proliferator activated receptor gamma)
- VTN (vitronectin)
- BACH2 (BACH transcriptional regulator 2)
- YWHAZ (tyrosine 3-monooxygenase/tryptophan 5-monooxygenase activation protein zeta)
- TNFRSF1B (TNF receptor superfamily member 1B)
- ACAD8 (acyl-CoA dehydrogenase family member 8)
- NR1H4 (nuclear receptor subfamily 1 group H member 4)
- MADCAM1 (mucosal vascular addressin cell adhesion molecule 1)
- FGF7 (fibroblast growth factor 7)
- TGFB2 (transforming growth factor beta 2)
- DEFB103A (defensin beta 103A)
- FGF19 (fibroblast growth factor 19)
- DEFB103B (defensin beta 103B)
- CCR9 (C-C motif chemokine receptor 9)
- HLA-DRB1 (major histocompatibility complex, class II, DR beta 1)
- TLR9 (toll like receptor 9)
- TNF (tumor necrosis factor)
- DENND1B (DENN domain containing 1B)
- FUT2 (fucosyltransferase 2 (H blood group))
- DEFB4B (defensin beta 4B)
- MST1 (macrophage stimulating 1)
- ERAP2 (endoplasmic reticulum aminopeptidase 2)
- FPR2 (formyl peptide receptor 2)
- IL12B (interleukin 12B)
- PTGS2 (prostaglandin-endoperoxide synthase 2)
- STAT3 (signal transducer and activator of transcription 3)
- LYZ (lysozyme)
- PTPN2 (protein tyrosine phosphatase non-receptor type 2)
- SLC11A1 (solute carrier family 11 member 1)
- ADIPOQ (adiponectin, C1Q and collagen domain containing)
- FN1 (fibronectin 1)
- PLB1 (phospholipase B1)
- NCF4 (neutrophil cytosolic factor 4)
- NR0B2 (nuclear receptor subfamily 0 group B member 2)
- ATG16L1 (autophagy related 16 like 1)
- CCL25 (C-C motif chemokine ligand 25)
- MLH1 (mutL homolog 1)
- CCL2 (C-C motif chemokine ligand 2)
- IL23R (interleukin 23 receptor)
- NKX2-3 (NK2 homeobox 3)
- CCNY (cyclin Y)
- IL10 (interleukin 10)
- GPBAR1 (G protein-coupled bile acid receptor 1)
- EFS (embryonal Fyn-associated substrate)
- GH1 (growth hormone 1)
- CEACAM4 (CEA cell adhesion molecule 4)
- DEFB4A (defensin beta 4A)
- IGF1 (insulin like growth factor 1)
- PHOX2B (paired like homeobox 2B)
- MT-CO2 (mitochondrially encoded cytochrome c oxidase II)
- TAGAP (T cell activation RhoGTPase activating protein)
- SMAD3 (SMAD family member 3)
- IRGM (immunity related GTPase M)
- LEP (leptin)
- DEFB1 (defensin beta 1)
- TCF7 (transcription factor 7)
- PTPN11 (protein tyrosine phosphatase non-receptor type 11)
- DNMT3A (DNA methyltransferase 3 alpha)
- STAT4 (signal transducer and activator of transcription 4)
- NLRP3 (NLR family pyrin domain containing 3)
- NOD2 (nucleotide binding oligomerization domain containing 2)
- IL6 (interleukin 6)
- IL2RA (interleukin 2 receptor subunit alpha)
- CRP (C-reactive protein)
- CIBAR2 (CBY1 interacting BAR domain containing 2)
- SOCS3 (suppressor of cytokine signaling 3)
- IFNG (interferon gamma)
- MTHFR (methylenetetrahydrofolate reductase)
- TNFRSF1A (TNF receptor superfamily member 1A)
- CXCL8 (C-X-C motif chemokine ligand 8)
- CCN2 (cellular communication network factor 2)
- TYK2 (tyrosine kinase 2)
- PLA2G1B (phospholipase A2 group IB)
- PIKFYVE (phosphoinositide kinase, FYVE-type zinc finger containing)
- PPARA (peroxisome proliferator activated receptor alpha)
- TLR4 (toll like receptor 4)
